SLC17A2
Homo sapiens, Enrichr library BioPlex 2017

Set type: proteins that physically interact with the named protein or belong to its complex
Resource: http://bioplex.hms.harvard.edu/

Genes (51):
- ABCB9 (ATP binding cassette subfamily B member 9)
- ABCC10 (ATP binding cassette subfamily C member 10)
- ABCD4 (ATP binding cassette subfamily D member 4)
- ADCY3 (adenylate cyclase 3)
- ALG9 (ALG9 alpha-1,2-mannosyltransferase)
- AMFR (autocrine motility factor receptor)
- ANO10 (anoctamin 10)
- ATG9A (autophagy related 9A)
- ATL3 (atlastin GTPase 3)
- ATP11C (ATPase phospholipid transporting 11C (ATP11C blood group))
- ATP13A2 (ATPase cation transporting 13A2)
- ATP8A1 (ATPase phospholipid transporting 8A1)
- CCPG1 (cell cycle progression 1)
- CTDNEP1 (CTD nuclear envelope phosphatase 1)
- DEGS1 (delta 4-desaturase, sphingolipid 1)
- DPY19L4 (dpy-19 like 4)
- EMC3 (ER membrane protein complex subunit 3)
- KCNJ11 (potassium inwardly rectifying channel subfamily J member 11)
- KCNT2 (potassium sodium-activated channel subfamily T member 2)
- LRRC8D (leucine rich repeat containing 8 VRAC subunit D)
- MARCHF6 (membrane associated ring-CH-type finger 6)
- NPLOC4 (NPL4 homolog, ubiquitin recognition factor)
- PCNX3 (pecanex 3)
- PPP1R15B (protein phosphatase 1 regulatory subunit 15B)
- PSMD11 (proteasome 26S subunit, non-ATPase 11)
- RHBDD3 (rhomboid domain containing 3)
- SARAF (store-operated calcium entry associated regulatory factor)
- SLC12A4 (solute carrier family 12 member 4)
- SLC12A6 (solute carrier family 12 member 6)
- SLC12A7 (solute carrier family 12 member 7)
- SLC16A13 (solute carrier family 16 member 13)
- SLC29A1 (solute carrier family 29 member 1 (Augustine blood group))
- SLC41A3 (solute carrier family 41 member 3)
- SLC43A1 (solute carrier family 43 member 1)
- SLC47A1 (solute carrier family 47 member 1)
- SLC7A3 (solute carrier family 7 member 3)
- SNX14 (sorting nexin 14)
- SQLE (squalene epoxidase)
- ST7L (suppression of tumorigenicity 7 like)
- TAP2 (transporter 2, ATP binding cassette subfamily B member)
- TMEM94 (transmembrane protein 94)
- TXNDC15 (thioredoxin domain containing 15)
- UBAC2 (UBA domain containing 2)
- UBB (ubiquitin B)
- UBQLN2 (ubiquilin 2)
- UBQLN4 (ubiquilin 4)
- UCHL5 (ubiquitin C-terminal hydrolase L5)
- UFD1 (ubiquitin recognition factor in ER associated degradation 1)
- VCP (valosin containing protein)
- YIPF4 (Yip1 domain family member 4)
- ZMPSTE24 (zinc metallopeptidase STE24)
